Organism: Homo sapiens
Source: miEAA, GO Annotations indirect mature

microRNAs (31):
hsa-miR-146a-3p, hsa-miR-937-5p, hsa-miR-384, hsa-miR-1252-3p, hsa-miR-3191-5p, hsa-miR-5571-3p, hsa-miR-3921, hsa-miR-4653-5p, hsa-miR-29a-5p, hsa-miR-301a-5p, hsa-miR-4789-3p, hsa-miR-7975, hsa-miR-301b-5p, hsa-miR-5011-5p, hsa-miR-603, hsa-miR-8485, hsa-miR-329-3p, hsa-miR-10b-3p, hsa-miR-362-3p, hsa-miR-4789-5p, hsa-miR-377-3p, hsa-miR-3662, hsa-miR-3920, hsa-miR-5702, hsa-miR-3685,
hsa-miR-3941, hsa-miR-335-5p, hsa-miR-190a-3p, hsa-miR-138-1-3p, hsa-miR-335-3p, hsa-let-7a-5p

microRNA set: negative regulation of T cell costimulation (GO:2000524)
